Organism: Homo sapiens
Source: Gene Ontology annotations
Aspect: biological process
Evidence codes: IBA biological aspect of ancestor; IEA electronic annotation

Genes annotated directly (1):
- CD4 (CD4 molecule): involved in, IBA; IEA

GO term: helper T cell enhancement of adaptive immune response
Positive regulation of an adaptive immune response mediated via cytokine production by helper T cell.
Identifier: GO:0035397
Synonyms: provision of T cell help
Parent terms: is a positive regulation of adaptive immune response based on somatic recombination of immune receptors built from immunoglobulin superfamily domains
